Phenotype: embryonic lethality during organogenesis, complete penetrance (part 1 of 2)
Species: Mus musculus
Database: Mouse Genome Informatics, Mammalian Phenotype annotations of single-gene genotypes
Description: death of all organisms of a given genotype in a population between embryo turning and the completion of organogenesis (Mus: E9-9.5 to less than E14)
Identifier: MP:0011098
Synonyms: complete embryonic lethality during organogenesis
Parent terms: is a embryonic lethality during organogenesis; is a embryonic lethality, complete penetrance

Genes whose perturbation gives this phenotype (724):
- Tab2: Tab2<tm1Brs>/Tab2<tm1Brs> PMID:12627171
- Gata3: Gata3<tm1Gsv>/Gata3<tm1Gsv> PMID:11135239; Gata3<tm2Gsv>/Gata3<tm2Gsv> PMID:11135239; Gata3<tm1.2Mbu>/Gata3<tm1.2Mbu> PMID:16319112
- Yme1l1: Yme1l1<tm1.1Tlan>/Yme1l1<tm1.1Tlan> PMID:26785494
- Mycn (Mycn proto-oncogene, bHLH transcription factor): Mycn<tm1Fwa>/Mycn<tm1Fwa> PMID:1459450; Mycn<tm1Knd>/Mycn<tm1Knd> PMID:1931830; Mycn<tm2Nagy>/Mycn<tm2Nagy> PMID:9635194; 3 more
- pal: pal/pal PMID:21305688
- Kif20b (kinesin family member 20B): Kif20b<33cex>/Kif20b<33cex> PMID:15755804
- Acd: Acd<tm1.2Cek>/Acd<tm1.2Cek> PMID:19995905
- Fadd: Fadd<tm1Mak>/Fadd<tm1Mak> PMID:9506948
- Ets2: Ets2<tm2Rgo>/Ets2<tm1Rgo> PMID:14612405; Ets2<tm2Rgo>/Ets2<tm5.2Rgo> PMID:19411629
- Ube2n: Ube2n<tm2Aki>/Ube2n<tm2Aki> PMID:16862162
- Adar: Adar<tm1Phs>/Adar<tm1Phs> PMID:14615479; Adar<tm2Phs>/Adar<tm2Phs> PMID:14615479; Adar<tm1.1Knk>/Adar<tm1.1Knk> PMID:14613934; 2 more
- C1qbp: C1qbp<tm1.1Tuch>/C1qbp<tm1.1Tuch> PMID:22904065
- Ppp3r1: Ppp3r1<tm1Grc>/Ppp3r1<tm1Grc> PMID:11439183; Ppp3r1<tm2.1Grc>/Ppp3r1<tm2.1Grc> PMID:15030770
- Pitrm1: Pitrm1<tm1a(KOMP)Wtsi>/Pitrm1<tm1a(KOMP)Wtsi> PMID:29539633
- Q: Q/Q
- Med24: Med24<tm1Rgr>/Med24<tm1Rgr> PMID:12093747
- Ttn: Ttn<shru>/Ttn<shru> PMID:15136139
- Wrap53: Wrap53<tm1b(EUCOMM)Wtsi>/Wrap53<tm1b(EUCOMM)Wtsi> PMID:29539633
- Lefty2: Lefty2<tm1Hmd>/Lefty2<tm1Hmd> PMID:10518210
- Mesp1: Mesp1<tm3Ysa>/Mesp1<tm3Ysa> PMID:10393122; Mesp1/Mesp2<tm1Ysa>/Mesp1/Mesp2<tm1Ysa> PMID:10887078
- Mixl1: Mixl1<tm1Robb>/Mixl1<tm1Robb> PMID:12117810; Mixl1<tm1.1Robb>/Mixl1<tm1.1Robb> PMID:12117810
- Chd8: Chd8<tm2.1Kei>/Chd8<tm2.1Kei> PMID:27602517
- Fhod3: Fhod3<tm1Hsum>/Fhod3<tm1Hsum> PMID:23213483
- Exoc4: Exoc4<Gt(SABetageo4)Sor>/Exoc4<Gt(SABetageo4)Sor> PMID:9441674
- Brd2: Brd2<Gt(RRE050)Byg>/Brd2<Gt(RRE050)Byg> PMID:19301389; H2-Oa/Brd2<Tg(otx2-lacZ)F5pImat>/H2-Oa/Brd2<Tg(otx2-lacZ)F5pImat> PMID:22885183
- Trim71: Trim71<Gt(H004C06)Wrst>/Trim71<Gt(H004C06)Wrst> PMID:25883935; Trim71<em1Ktka>/Trim71<em1Ktka> PMID:35379995
- Dcp1a: Dcp1a<em1Ttsu>/Dcp1a<em1Ttsu> PMID:33813271
- Zfp148: Zfp148<Gt(XB878)Byg>/Zfp148<Gt(XB878)Byg> PMID:18250154
- Stpy: Stpy/Y PMID:9467016
- Rad17: Rad17<tm1Maas>/Rad17<tm1Maas> PMID:15297881
- Krit1: Krit1<tm1Dmar>/Krit1<tm1Dmar> PMID:14993192; Krit1<tm1Sfre>/Krit1<tm1Sfre> PMID:20668652
- Cdk1: Cdk1<Gt(P009F08)Bbd>/Cdk1<Gt(pGT1-3)1Bbd> PMID:17700700
- Commd9: Commd9<Gt(AQ0362)Wtsi>/Commd9<Gt(AQ0362)Wtsi> PMID:26553930
- Csde1 (cold shock domain containing E1, RNA binding): Csde1<tm1Fda>/Csde1<tm1Fda> PMID:28386023
- Rhbdf1 (rhomboid 5 homolog 1): Rhbdf1/Hba<tm2Ajhs>/Rhbdf1/Hba<tm2Ajhs> PMID:17218265
- Pmm2: Pmm2<tm1.1Cknr>/Pmm2<tm2.1Cknr> PMID:22157680
- Rn4.5s: Rn4.5s<tm1.1Shna>/Rn4.5s<tm1.1Shna> PMID:38096826
- Phox2b (paired-like homeobox 2b): Phox2b<tm1(Phox2a)Mist>/Phox2b<tm1(Phox2a)Mist> PMID:16319924
- Taf4 (TATA-box binding protein associated factor 4): Taf4<tm1.1Idvd>/Taf4<tm1.1Idvd> PMID:16015375
- l11Jus18: l11Jus18/l11Jus18 PMID:16466971
- Wls: Wls<Gt(RRJ545)Byg>/Wls<Gt(RRJ545)Byg> PMID:19841259; Wls<tm1.2Whsu>/Wls<tm1.2Whsu> PMID:21246653
- Map2k1 (mitogen-activated protein kinase kinase 1): Map2k1<tm1.1Chrn>/Map2k1<tm1.1Chrn> PMID:16887817; Map2k1<Gt(ROSABetageo)J2Chrn>/Map2k1<Gt(ROSABetageo)J2Chrn> PMID:16887817; Map2k1<tm1.1Bacc>/Map2k1<tm1.1Bacc> PMID:19219045
- Wasl: Wasl<tm1Sbs>/Wasl<tm1Sbs> PMID:11584271
- Bap1: Bap1<tm1.2Geno>/Bap1<tm1.2Geno> PMID:22878500
- Ccnc: Ccnc<tm1.2Pisc>/Ccnc<tm1.2Pisc> PMID:25344755
- Smarcd3 (SWI/SNF related BAF chromatin remodeling complex subunit D3): Smarcd3<tm1.2Bbr>/Smarcd3<tm1.2Bbr> PMID:29183906
- Xist: Xist<tm5.2Nbd>/Xist<+> PMID:21389056
- Ddx42: Ddx42<tm1b(EUCOMM)Wtsi>/Ddx42<tm1b(EUCOMM)Wtsi> PMID:29539633
- Bub1: Bub1<Gt(XG453)Byg>/Bub1<tm1.1Tvd> PMID:19117986
- l11Jus36: l11Jus36/l11Jus36 PMID:16466971
- Pinx1: Pinx1<tm1.1Kplu>/Pinx1<tm1.1Kplu> PMID:21436583
- G6pdx: G6pdx<tm1Luz>/G6pdx<+> PMID:12169625
- Itga4: Itga4<tm1Jty>/Itga4<tm1Jty> PMID:12021259
- Rad51d: Rad51d<tm1Jcs>/Rad51d<tm1Jcs> PMID:10705376
- B4galt5: B4galt5<Gt(OST202518)Lex>/B4galt5<Gt(OST202518)Lex> PMID:19114028
- Fntb: Fntb<tm1.1Bbd>/Fntb<tm1.1Bbd> PMID:15837621
- Map4k4: Map4k4<tm1Eys>/Map4k4<tm1Eys> PMID:11290295
- Hes1: Hes1<tm1(cre/ERT2)Lcm>/Hes1<tm1(cre/ERT2)Lcm> PMID:21205788
- Procr: Procr<tm1Cte>/Procr<tm1Cte> PMID:12218060; Procr<tm1.1(cre/ERT2)Yaz>/Procr<tm1.1(cre/ERT2)Yaz> PMID:25327250
- Gch1: Gch1<tm1.2Drg>/Gch1<tm1.2Drg> PMID:25557619
- Med1 (mediator complex subunit 1): Med1<tm1Jkr>/Med1<tm1Jkr> PMID:10747854; Med1<tm1Mpk>/Med1<tm1Mpk> PMID:14500757; Med1<tm1.1Mpk>/Med1<tm1.1Mpk> PMID:14500757
- Cox17: Cox17<tm1Kako>/Cox17<tm1Kako> PMID:12370308
- Gabpb1: Gabpb1<tm2Hhx>/Gabpb1<tm2Hhx> PMID:18426908
- Toe1: Toe1<em1Jgg>/Toe1<em1Jgg> PMID:28092684
- Ikbkg: Ikbkg<tm1Mka>/Y PMID:10911991; Ikbkg<tm1Mak>/Y PMID:10766741
- Nsd1 (nuclear receptor-binding SET-domain protein 1): Nsd1<tm1.1Pcn>/Nsd1<tm1.1Pcn> PMID:12805229
- Cpap: Cpap<tm1d(EUCOMM)Wtsi>/Cpap<tm1d(EUCOMM)Wtsi> PMID:24706806; Cpap<tm1b(EUCOMM)Wtsi>/Cpap<tm1b(EUCOMM)Wtsi> PMID:24706806
- Xbp1: Xbp1<tm1Nogu>/Xbp1<tm1Nogu> PMID:10425189; Xbp1<tm1Glm>/Xbp1<tm1Glm> PMID:10652269; Xbp1<tm1.2Geno>/Xbp1<tm1.2Geno> PMID:23529610
- Zfpm2: Zfpm2<tm1Jml>/Zfpm2<tm1Jml> PMID:10888889
- Adgrg6: Adgrg6<tm1Apr>/Adgrg6<tm1Apr> PMID:21124978; Adgrg6<tm1Taki>/Adgrg6<tm1Taki> PMID:24082093; Adgrg6<em2Jlp>/Adgrg6<em2Jlp> PMID:34767447
- Smyd1: Smyd1<tm1Dsr>/Smyd1<tm1Dsr> PMID:11923873
- Mib1: Mib1<tm1Kong>/Mib1<tm1Kong> PMID:16000382; Mib1<tm1Art>/Mib1<tm1Art> PMID:16061358
- Vhl: Vhl<tm1.1Jae>/Vhl<tm1.1Jae> PMID:11171994; Vhl<tm1Wml>/Vhl<tm1Wml> PMID:9256442; Vhl<tm1Bjg>/Vhl<tm1Bjg> PMID:9651579
- Erg: Erg<mld2>/Erg<mld2> PMID:18500345; Erg<tm2Poet>/Erg<tm2Poet> PMID:22932696; Erg<tm1.2Iwamo>/Erg<tm1.2Iwamo> PMID:26097038
- Bmp10: Bmp10<tm1Shou>/Bmp10<tm1Shou> PMID:15073151
- Osr1: Osr1<tm2.1Jian>/Osr1<tm2.1Jian> PMID:21462293
- Dnm1l: Dnm1l<tm1.2Hise>/Dnm1l<tm1.2Hise> PMID:19752021
- Dars1: Dars1<Gt(Ayu17-9366)Tgjp>/Dars1<Gt(Ayu17-9366)Tgjp> PMID:27816769
- Mecr: Mecr<tm1.1(fabI)Akast>/Mecr<tm1.1(fabI)Akast> PMID:28369354
- Foxh1: Foxh1<tm1Jlw>/Foxh1<tm1Jlw> PMID:11358869
- Txn2: Txn2<Gt(OST69169)Lex>/Txn2<Gt(OST69169)Lex> PMID:12529397
- Bmp4: Bmp4<tm1Blh>/Bmp4<tm1Blh> PMID:9851982; Bmp4<tm1Blh>/Bmp4<tm1Blh> PMID:7657163; Bmp4<tm2Blh>/Bmp4<tm2Blh> PMID:11485993
- Pgap2: Pgap2<tm1b(EUCOMM)Wtsi>/Pgap2<tm1b(EUCOMM)Wtsi> PMID:29539633; Pgap2<clpex>/Pgap2<tm1a(EUCOMM)Wtsi> PMID:31232685
- Rnaseh2c: Rnaseh2c<tm1Roer>/Rnaseh2c<tm1Roer> PMID:22802351
- Klf6: Klf6<tm1Fdmn>/Klf6<tm1Fdmn> PMID:16234353
- Elp1: Elp1<Gt(BGB184)Byg>/Elp1<Gt(BGB184)Byg> PMID:19015235; Elp1<tm1Id>/Elp1<tm1Id> PMID:22046433; Elp1<tm1.1Id>/Elp1<tm1.1Id> PMID:22046433
- Prkar1a: Prkar1a<tm1.1Lsk>/Prkar1a<tm1.1Lsk> PMID:15930266; Prkar1a<tm1Gsm>/Prkar1a<tm1Gsm> PMID:12004056
- Pdgfra: Pdgfra<tm9(Pdgfra/Fgfr1)Sor>/Pdgfra<tm11(EGFP)Sor> PMID:12748302
- Tonsl: Tonsl<em1Tjch>/Tonsl<em1Tjch> PMID:30773278
- Egfr: Egfr<tm1Mag>/Egfr<tm1Mag> PMID:7618084; Egfr<Vel>/Egfr<Vel> PMID:15020428; Egfr<tm1Wag>/Egfr<tm1Wag> PMID:7618085
- Ccm2: Ccm2<Gt(RRG051)Byg>/Ccm2<Gt(RRG051)Byg> PMID:19151728; Ccm2<tm1.1Etl>/Ccm2<tm1.1Etl> PMID:19259391; Ccm2<Gt(RRG051)Byg>/Ccm2<Gt(RRG051)Byg> PMID:19151727; 2 more
- Notch1: Notch1<tm1Con>/Notch1<tm1Con> PMID:7789282; Notch1<tm1Grid>/Notch1<tm1Grid> PMID:7926761; Notch1<tm2Agt>/Notch1<tm2Agt> PMID:10367900; 4 more
- Kat7: Kat7<tm1.2Avo>/Kat7<tm1.2Avo> PMID:21149574
- Fbxw7: Fbxw7<tm1Kin>/Fbxw7<tm1Kin> PMID:14672936; Fbxw7<tm1Sje>/Fbxw7<tm1Sje> PMID:14766969
- Numb (NUMB endocytic adaptor protein): Numb<tm1.1Zili>/Numb<tm1.1Zili> PMID:11412999; Numb<tm1.1Ynj>/Numb<tm1.1Ynj> PMID:10841580
- Enpp2: Enpp2<tm1.1Whm>/Enpp2<tm1.1Whm> PMID:16782887; Enpp2<tm1.1Vart>/Enpp2<tm1.1Vart> PMID:20079728; Enpp2<tm1Mmas>/Enpp2<tm1Mmas> PMID:19808661
- Epor: Epor<tm1Lizon>/Epor<tm1Lizon> PMID:8799165; Epor<tm1.1(EGFP/icre)Uk>/Epor<tm1.1(EGFP/icre)Uk> PMID:15090451
- Ehmt2: Ehmt2<tm1Yshk>/Ehmt2<tm1Yshk> PMID:12130538
- l4Jus19: l4Jus19/l4Jus19 PMID:19267930
- Tjp1: Tjp1<tm1Sats>/Tjp1<tm1Sats> PMID:18353970
- Cdc20: Cdc20<tm1.1Pzg>/Cdc20<tm1.1Pzg> PMID:19528295
- Gdi2: Gdi2<Gt(S1-11F1)Sor>/Gdi2<Gt(S1-11F1)Sor> PMID:35689892
- Myh7: Myh7<em1Dsr>/Myh7<em1Dsr> PMID:31147515
- Flt1: Flt1<tm1Jrt>/Flt1<tm1Jrt> PMID:7596436
- P3h2: P3h2<tm1Hpb>/P3h2<tm1Hpb> PMID:24368846
- Strap: Strap<Gt(ROSA)71Sor>/Strap<Gt(ROSA)71Sor> PMID:14981515
- Htt (huntingtin): Htt<tm1Hay>/Htt<tm1Hay> PMID:7774020
- Pip4p1: Pip4p1<tm1(KOMP)Wtsi>/Pip4p1<tm1(KOMP)Wtsi> PMID:29644770
- Hhex: Hhex<tm1Cwb>/Hhex<tm1Cwb> PMID:15459110; Hhex<tm1Ngu>/Hhex<tm1Ngu> PMID:11027604
- Bmpr2: Bmpr2<tm1Kmi>/Bmpr2<tm1Kmi> PMID:10772805
- Bicral: Bicral<Gt(M019E03)Wrst>/Bicral<Gt(M019E03)Wrst>
- Fbxw11: Fbxw11<tm1Nakay>/Fbxw11<tm1Nakay> PMID:26240281
- l4Jus28: l4Jus28/l4Jus28 PMID:19267930
- Cycs: Cycs<tm1Wlm>/Cycs<tm1Wlm> PMID:10830166
- l11Jus47: l11Jus47/l11Jus47 PMID:16466971
- Mgat1: Mgat1<tm1Jxm>/Mgat1<tm1Jxm> PMID:8187759; Mgat1<tm1Pst>/Mgat1<tm1Pst> PMID:8290590
- Gpr107 (G protein-coupled receptor 107): Gpr107<tm1Brs>/Gpr107<tm1Brs> PMID:24849652
- Suz12: Suz12<tm1Xmir>/Suz12<tm1Xmir> PMID:19535498
- Rab23 (RAB23, member RAS oncogene family): Rab23<opb2>/Rab23<opb2> PMID:15755804
- l11Jus45: l11Jus45/l11Jus45 PMID:16466971
- Rictor: Rictor<tm1.2Mgn>/Rictor<tm1.2Mgn> PMID:16962829; Rictor<tm1.3Mgn>/Rictor<tm1.3Mgn> PMID:16962829; Rictor<tm1.2Mgn>/Rictor<tm1.3Mgn> PMID:16962829; 2 more
- Tsc1: Tsc1<tm1Chdl>/Tsc1<tm1Chdl> PMID:15888477; Tsc1<tm1.1Djk>/Tsc1<tm1.1Djk> PMID:11875047; Tsc1<tm1Hin>/Tsc1<tm1Hin> PMID:11438694; 1 more
- Huwe1 (HECT, UBA and WWE domain containing 1): Huwe1<tm1.2Mak>/Y PMID:22213803
- Tmem100: Tmem100<tm1.1Ysai>/Tmem100<tm1.1Ysai> PMID:22783020
- Anxa7: Anxa7<tm1Pll>/Anxa7<tm1Pll> PMID:10570150
- Lrp1: Lrp1<tm1Her>/Lrp1<tm1Her> PMID:1423604; Lrp1<tm5Ajmr>/Lrp1<tm5Ajmr> PMID:19856143
- Atp6v1h: Atp6v1h<em1Xhd>/Atp6v1h<em1Xhd> PMID:27924156
- Nf1: Nf1<tm1Tyj>/Nf1<tm1Tyj> PMID:7920653; Nf1<tm1Fcr>/Nf1<tm1.1Par> PMID:11297510; Nf1<tm1Fcr>/Nf1<tm1Fcr> PMID:16906226; 2 more
- Smarca4: Smarca4<enu1>/Smarca4<tm1Mag> PMID:16287714
- Sema5a (sema domain, seven thrombospondin repeats (type 1 and type 1-like), transmembrane domain (TM) and short cytoplasmic domain, (semaphorin) 5A): Sema5a<tm1Awp>/Sema5a<tm1Awp> PMID:15743826
- Chd7: Chd7<Gt(S20-7E1)Sor>/Chd7<Gt(S20-7E1)Sor> PMID:17334657; Chd7<Coa1>/Chd7<Coa1> PMID:22658483; Chd7<tm2a(EUCOMM)Wtsi>/Chd7<tm2a(EUCOMM)Wtsi> PMID:24293546; 1 more
- Pigl: Pigl<tm1b(KOMP)Wtsi>/Pigl<tm1b(KOMP)Wtsi> PMID:29539633
- Jun: Jun<tm1Pa>/Jun<tm1Pa> PMID:8330736
- Cep164: Cep164<tm1a(EUCOMM)Wtsi>/Cep164<tm1a(EUCOMM)Wtsi> PMID:29244804
- Apc: Apc<tm4Mmt>/Apc<tm4Mmt> PMID:16204028; Apc<tm3Mmt>/Apc<tm3Mmt> PMID:12645927; Apc<M1Tno>/Apc<M1Tno> PMID:23551873
- Slc20a1 (solute carrier family 20, member 1): Slc20a1<tm1.2Cmg>/Slc20a1<tm1.2Cmg> PMID:19882669; Slc20a1<tm1.2Lbek>/Slc20a1<tm1.2Lbek> PMID:20161774
- Tgfbr2: Tgfbr2<tm1Mmt>/Tgfbr2<tm1Mmt> PMID:8873772
- Flt4: Flt4<tm1Ali>/Flt4<tm1Ali> PMID:18519586
- Reck (reversion-inducing-cysteine-rich protein with kazal motifs): Reck<tm1Ito>/Reck<tm1Ito> PMID:11747814
- Ptpn12: Ptpn12<tm1Mtr>/Ptpn12<tm1Mtr> PMID:17070019
- Med12: Med12<tm1Hsch>/Y PMID:20630950
- Hcn4: Hcn4<tm1.1Jsr>/Hcn4<tm1.1Jsr> PMID:14657344; Hcn4<tm1Rsei>/Hcn4<tm1Rsei> PMID:18219271
- Poglut1: Poglut1<Gt(IST10323G11)Tigm>/Poglut1<Gt(IST10323G11)Tigm> PMID:21490058
- Ppp1r2: Ppp1r2<Gt(OST190571)Lex>/Ppp1r2<Gt(OST190571)Lex> PMID:26558779
- Vps54: Vps54<Gt(RRI497)Byg>/Vps54<Gt(RRI497)Byg> PMID:16244655
- Pax3: Pax3<Sp>/Pax3<Sp>; Pax3<tm1.2Sjc>/Pax3<tm1.2Sjc> PMID:11857794; Pax3<Sp-1Xzg>/Pax3<Sp-1Xzg> PMID:21867959
- Dync2i2: Dync2i2<Tn(pb-Act-RFP)1.1Zhu>/Dync2i2<Tn(pb-Act-RFP)1.1Zhu> PMID:37228654
- Tbx3: Tbx3<tm1.1(cre)Vmc>/Tbx3<tm1.1(cre)Vmc> PMID:17473172
- Vps33b: Vps33b<tm1a(EUCOMM)Wtsi>/Vps33b<tm1a(EUCOMM)Wtsi> PMID:29539633
- F3: F3<tm1Dco>/F3<tm1Dco> PMID:8779717; F3<tm1Jld>/F3<tm1Jld> PMID:8692802; F3<tm1Gjb>/F3<tm1Gjb> PMID:9192667; 1 more
- Bag1: Bag1<tm1Msd>/Bag1<tm1Msd> PMID:15560850
- Nsun3: Nsun3<tm1.2Tomik>/Nsun3<tm1.2Tomik> PMID:36949224
- Tbx20: Tbx20<tm1.1Rph>/Tbx20<tm1.1Rph> PMID:15843414; Tbx20<tm1.1Sev>/Tbx20<tm1.1Sev> PMID:15843407; Tbx20<tm1Akis>/Tbx20<tm1Akis> PMID:15901664
- Pacc1: pac/pac PMID:21305688
- Pomt1: Pomt1<tm1Jec>/Pomt1<tm1Jec> PMID:15383666
- Msgn1: Msgn1<tm1Wb>/Msgn1<tm1Wb> PMID:11124811
- Etv6: Etv6<tm1Sho>/Etv6<tm1Sho> PMID:9250681; Etv6<tm1.1(RUNX1,hsb5)Lvdw>/Etv6<tm1.1(RUNX1,hsb5)Lvdw> PMID:21628403
- Wdr19: Wdr19<TgTn(sb-cHS4,Tyr)2315A-2Ove>/Wdr19<TgTn(sb-cHS4,Tyr)2315A-2Ove>; Wdr19<dmhd>/Wdr19<dmhd> PMID:22228095
- Rheb: Rheb<tm1.1Pfw>/Rheb<tm1.1Pfw> PMID:21238928; Rheb<tm1.1Yelg>/Rheb<tm1.1Yelg> PMID:21321084
- Ndufa5: Ndufa5<Gt(RRK279)Byg>/Ndufa5<Gt(RRK279)Byg> PMID:24154540
- Ecsit: Ecsit<tm1Gho>/Ecsit<tm1Gho> PMID:14633973
- Mesp2: Mesp1/Mesp2<tm1Ysa>/Mesp1/Mesp2<tm1Ysa> PMID:10887078
- Pisd (phosphatidylserine decarboxylase): Pisd<Gt1(Betageo)Jev>/Pisd<Gt1(Betageo)Jev> PMID:16192276
- Cm: Cm/Cm PMID:10196361
- Sf1: Sf1<Gt(XD130)Byg>/Sf1<Gt(XD130)Byg> PMID:20736371
- Fdft1: Fdft1<tm1Yma>/Fdft1<tm1Yma> PMID:10521476
- Hsp90ab1: Hsp90ab1<Gt(pGT1.8geo)1Pgr>/Hsp90ab1<Gt(pGT1.8geo)1Pgr> PMID:10654595
- Arid2: Arid2<tm1a(EUCOMM)Wtsi>/Arid2<tm1a(EUCOMM)Wtsi> PMID:25299188
- Tgfbr1: Tgfbr1<tm1Karl>/Tgfbr1<tm1Karl> PMID:11285230; Tgfbr1<tm1Spo>/Tgfbr1<tm1Spo> PMID:16344855; Tgfbr1<tm1Mulm>/Tgfbr1<tm1Mulm> PMID:18029401
- Otulin: Otulin<m3Sapc>/Otulin<m3Sapc> PMID:23708998; Otulin<m8Sapc>/Otulin<m8Sapc> PMID:23708998
- Pabir1: Pabir1<em2Yhua>/Pabir1<+> PMID:36715298
- Kmt2b: Kmt2b<Gena263>/Kmt2b<tm1Afst> PMID:23826075
- Mpi: Mpi<Gt(OST90588)Lex>/Mpi<Gt(OST90588)Lex> PMID:16339137
- Polr2m: Polr2m<tm1.2Rgr>/Polr2m<tm1.2Rgr> PMID:32381628
- Aldh1a2: Aldh1a2<tm1Ipc>/Aldh1a2<tm1Ipc> PMID:10192400; Aldh1a2<tm1Gdu>/Aldh1a2<tm1Gdu> PMID:11959834; Aldh1a2<grim>/Aldh1a2<grim> PMID:21305688; 1 more
- l11Jus41: l11Jus41/l11Jus41 PMID:16466971
- Kmt2d (lysine (K)-specific methyltransferase 2D): Kmt2d<Gt(XT0709)Wtsi>/Kmt2d<Gt(XT0709)Wtsi> PMID:24368734; Kmt2d<Gt(RRT024)Byg>/Kmt2d<Gt(RRT024)Byg> PMID:25273096
- Foxf1: Foxf1<tm1Pca>/Foxf1<tm1Pca> PMID:11124112
- Rnf7: Rnf7<Gt(XE423)Byg>/Rnf7<Gt(XE423)Byg> PMID:22118770
- Ppp4c (protein phosphatase 4, catalytic subunit): Ppp4c<tm2Tht>/Ppp4c<tm2Tht> PMID:17060460
- Ndufb8: Ndufb8<tm1a(EUCOMM)Wtsi>/Ndufb8<tm1a(EUCOMM)Wtsi> PMID:29539633
- Raf1 (Raf1 proto-oncogene, serine/threonine kinase): Raf1<tm1Bacc>/Raf1<tm1Bacc> PMID:11296228; Raf1<tm3Ulb>/Raf1<tm3Ulb> PMID:18922468
- Trub2 (TruB pseudouridine (psi) synthase family member 2): Trub2<tm2a(EUCOMM)Wtsi>/Trub2<tm2a(EUCOMM)Wtsi> PMID:29539633
- Sos1: Sos1<tm1Lowy>/Sos1<tm1Lowy> PMID:10675333
- Nrp1: Nrp1<tm1Hfu>/Nrp1<tm1Hfu> PMID:11891274
- Fen1: Fen1<tm3Klng>/Fen1<tm3Klng> PMID:18559501
- Rad54l2: Rad54l2<Gt(A016E03)Oaj>/Rad54l2<Gt(A016E03)Oaj> PMID:17374848
- Tmod1: Tmod1<tm1Vmf>/Tmod1<tm1Vmf> PMID:14657235; Tmod1<tm1Sung>/Tmod1<tm1Sung> PMID:12543641
- Mdm4: Mdm4<Gt(VICTR20)7Lex>/Mdm4<Gt(VICTR20)7Lex> PMID:12101245; Mdm4<tm1Zmy>/Mdm4<tm1Zmy> PMID:21730163; Mdm4<tm3.1Glo>/Mdm4<tm3.1Glo> PMID:21730132
- Ppp2ca: Ppp2ca<tm1.2Nju>/Ppp2ca<tm1.2Nju> PMID:21998041
- Srf: Srf<tm1Nor>/Srf<tm1Nor> PMID:9799237
- Ddb1: Ddb1<tm1.1Spg>/Ddb1<tm1.1Spg> PMID:17129780
- Arid3b: Arid3b<tm1Take>/Arid3b<tm1Take> PMID:16530748
- Erbb4: Erbb4<tm1Grl>/Erbb4<tm1Grl> PMID:7477376
- Men1: Men1<tm1Mmey>/Men1<tm1Mmey> PMID:14992727; Men1<tm1.1Ctre>/Men1<tm1.1Ctre> PMID:11158604; Men1<tm1Ctre>/Men1<tm1Ctre> PMID:11158604
- e9.5a19c: e9.5a19c/e9.5a19c PMID:15755804
- Erbb3: Erbb3<tm1Gne>/Erbb3<tm1Gne> PMID:9362461
- Daxx (Fas death domain-associated protein): Daxx<tm1Led>/Daxx<tm1Led> PMID:10444590; Daxx<tm1Maul>/Daxx<tm1Maul> PMID:15252119
- Fendrr: Fendrr<tm1Bgh>/Fendrr<tm2Bgh> PMID:23369715
- Tfdp1: Tfdp1<tm1Lili>/Tfdp1<tm1Lili> PMID:12588846
- Pdia3: Pdia3<Gt(RST003)Byg>/Pdia3<Gt(RST003)Byg> PMID:20022947
- Ercc6l: Ercc6l<tm1.2Ajlc>/Y PMID:30232008
- Cflar: Cflar<tm1Mak>/Cflar<tm1Mak> PMID:10894163
- Gpr161: Gpr161<tm1Lex>/Gpr161<tm1Lex> PMID:23332756
- C1galt1c1: C1galt1c1<tm1.2Rdcu>/Y PMID:20439703
- Zfp949 (zinc finger protein 949): Zfp949<tm1Htno>/Zfp949<tm1Htno> PMID:27196371
- Ipmk (inositol polyphosphate multikinase): Ipmk<tm1Yrk>/Ipmk<tm1Yrk> PMID:15939867
- Kdm1a: Kdm1a<Gt(RRK075)Byg>/Kdm1a<Gt(RRK075)Byg> PMID:21357675
- Cubn: Cubn<tm1Sarg>/Cubn<tm1Sarg> PMID:16787536
- Nsdhl (NAD(P) dependent steroid dehydrogenase-like): Nsdhl<Bpa-8H>/Y PMID:15639195; Nsdhl<Str-1H>/Y PMID:10369263; Nsdhl<Str-1Or>/Y PMID:10369263; 1 more
- Slc31a1: Slc31a1<tm1Jgt>/Slc31a1<tm1Jgt> PMID:11391004; Slc31a1<tm1Djt>/Slc31a1<tm1Djt> PMID:11391005
- Otx2: Otx2<tm1Sla>/Otx2<tm1Sla> PMID:8565836; Otx2<tm1Sia>/Otx2<tm1Sia> PMID:7590242; Otx2<tm11Asim>/Otx2<tm11Asim> PMID:24234651
- Kit: Kit<W-1Bao>/Kit<W-1Bao>
- Zfx: Zfx<tm1.2Reiz>/Y PMID:17448993; Zfx<tm1.2Reiz>/Zfx<tm1.2Reiz> PMID:17448993
- Lhx1: Lhx1<tm3.1Bhr>/Lhx1<tm3.1Bhr> PMID:10862151
- Kdm8: Kdm8<tm1.2Tasu>/Kdm8<tm1.2Tasu> PMID:22241836; Kdm8<Gt(AZ0518)Wtsi>/Kdm8<Gt(AZ0518)Wtsi> PMID:22402282
- l11Jus19: l11Jus19/l11Jus19 PMID:16466971
- Atp7a: Atp7a<Mo>/Y PMID:13103353; Atp7a<Mo-Tohm>/Y PMID:16338116; Atp7a<Mo-dp2>/Y
- Tpm1: Tpm1<tm1Jse>/Tpm1<tm1Jse> PMID:9400381
- Mapk14: Mapk14<tm1Mms>/Mapk14<tm1Mms> PMID:10973481; Mapk14<tm1.1Otsu>/Mapk14<tm1.1Otsu> PMID:15572667; Mapk14<tm1Gab>/Mapk14<tm1Gab> PMID:10704466; 1 more
- Setd5: Setd5<tm1.1Mgn>/Setd5<tm1.1Mgn> PMID:27864380
- Dennd1a: Dennd1a<em1Jgfu>/Dennd1a<em1Jgfu> PMID:30884041
- Surf1: Surf1<tm2Zev>/Surf1<tm2Zev> PMID:17210671
- Mdfi: Mdfi<tm1Krt>/Mdfi<tm1Krt> PMID:9799236
- Ptprj: Ptprj<tm1Taka>/Ptprj<tm1Taka> PMID:12588999
- l11Jus17: l11Jus17/l11Jus17 PMID:16466971
- Hspb7: Hspb7<tm1.2Chen>/Hspb7<tm1.2Chen> PMID:29078393
- Smad1: Smad1<tm1Rjle>/Smad1<tm1Rjle> PMID:11784053; Smad1<tm1Rob>/Smad1<tm1Rob> PMID:11566864; Smad1<tm1Sor>/Smad1<tm1Sor> PMID:15198985; 1 more
- Whl: Whl/Whl PMID:11356033
- Eif4g2 (eukaryotic translation initiation factor 4, gamma 2): Eif4g2<tm1Yam>/Eif4g2<tm1Yam> PMID:11032820
- Spint1: Spint1<tm1Hk>/Spint1<tm1Hk> PMID:15964823; Spint1<Gt(OST380474)Lex>/Spint1<Gt(OST380474)Lex> PMID:17174946; Spint1<tm1Bug>/Spint1<tm1Bug> PMID:16983341; 1 more
- Sec24d: Sec24d<Gt(RRR785)Byg>/Sec24d<Gt(RRR785)Byg> PMID:23596517
- Hic1: Hic1<tm1.2Kori>/Hic1<tm1.2Kori> PMID:21309068; Hic1<tm2.1Kori>/Hic1<tm2.1Kori> PMID:21309068
- Map3k20: Map3k20<em1Smun>/Map3k20<em1Smun> PMID:26755636
- Pkd2: Pkd2<tm1Dwo>/Pkd2<tm1Dwo> PMID:12062060
- Ythdc1: Ythdc1<tm1.2Jw>/Ythdc1<tm1.2Jw> PMID:29799838
- Fosl1: Fosl1<tm1Wag>/Fosl1<tm1Wag> PMID:11044407
- nt: nt/nt PMID:9466889
- Supv3l1: Supv3l1<tm1Jkl>/Supv3l1<tm1Jkl> PMID:17961633; Supv3l1<tm1Whle>/Supv3l1<tm1Whle> PMID:22562243
- Ptpn23: Ptpn23<Gt(YHB130)Byg>/Ptpn23<Gt(YHB130)Byg> PMID:19378249
- Scn5a: Scn5a<tm1Agrc>/Scn5a<tm1Agrc> PMID:11972032; Scn5a<tm1Pec>/Scn5a<tm1Pec> PMID:11533705
- Cep20: Cep20<tm1.1(KOMP)Vlcg>/Cep20<tm1.1(KOMP)Vlcg> PMID:33686659
- Grb2: Grb2<tm1Paw>/Grb2<tm2Paw> PMID:11369229
- Cdh2: Cdh2<tm1Hyn>/Cdh2<tm1Hyn> PMID:9015265
- Brca1: Brca1<tm1Bhk>/Brca1<tm1Bhk> PMID:8563759; Brca1<tm1Bhk>/Brca1<tm1Bhk> PMID:10942534; Brca1<tm1Rfo>/Brca1<tm1Rfo> PMID:11170347; 1 more
- Tmem70: Tmem70<tm1b(KOMP)Wtsi>/Tmem70<tm1b(KOMP)Wtsi> PMID:28173120; Tmem70<tm1a(KOMP)Wtsi>/Tmem70<tm1a(KOMP)Wtsi> PMID:28173120
- Zeb2: Zeb2<tm1.2Yhi>/Zeb2<tm1.2Yhi> PMID:11857784; Zeb2<tm1.2Yhi>/Zeb2<tm1.2Yhi> PMID:12522767
- Gtf2i: Gtf2i<tm1.2Bdash>/Gtf2i<tm1.2Bdash> PMID:27194223
- Pnpla6: Pnpla6<tm1Blw>/Pnpla6<tm1Blw> PMID:12640454; Pnpla6<tm1Mos>/Pnpla6<tm1Mos> PMID:14749382
- Calcr: Calcr<tm1Dgal>/Calcr<tm1Dgal> PMID:12236227
- Slc25a37: Slc25a37<tm1.2Kapl>/Slc25a37<tm1.2Kapl> PMID:21310927
- Mims1: Fam210a<tm1b(EUCOMM)Wtsi>/Fam210a<tm1b(EUCOMM)Wtsi> PMID:29618611
- Hbs1l: Hbs1l<tm1d(KOMP)Wtsi>/Hbs1l<tm1d(KOMP)Wtsi> PMID:33899734
- Hus1: Hus1<tm1Led>/Hus1<tm1Led> PMID:10921903; Hus1<tm1.1Rsw>/Hus1<tm1.1Rsw> PMID:15919177
- Abcb10: Abcb10<tm1.2Tafu>/Abcb10<tm1.2Tafu> PMID:24421385
- Kras: Kras<tm4.1Tyj>/Kras<+> PMID:15093544; Kras<tm1Bbd>/Kras<tm1Bbd> PMID:12957286
- Rest: Rest<tm1And>/Rest<tm1And> PMID:9771705; Rest<tm1Ymat>/Rest<tm1Ymat> PMID:23022299
- Jag1: Jag1<tm1Grid>/Jag1<tm1Grid> PMID:10196361; Jag1<Slalom>/Jag1<Slalom> PMID:11181574; Jag1<tm2.1Grid>/Jag1<tm2.1Grid> PMID:16410827; 3 more
- Nubpl: Nubpl<tm1b(KOMP)Wtsi>/Nubpl<tm1b(KOMP)Wtsi> PMID:29539633; Nubpl<em1Vkim>/Nubpl<em1Vkim> PMID:36280881
- Lipt1: Lipt1<em1Utsw>/Lipt1<em1Utsw> PMID:31042466
- Opa1: Opa1<lilr3>/Opa1<lilr3> PMID:15755804; Opa1<Q285X>/Opa1<Q285X> PMID:17428816; Opa1<lilr3>/Opa1<lilr3> PMID:20652258
- Ephb4: Ephb4<tm1And>/Ephb4<tm1And> PMID:10518221
- Ascl2: Ascl2<tm1Alj>/Ascl2<tm1Alj> PMID:8090202; Ascl2<tm1Alj>/Ascl2<tm1Alj> PMID:7773285
- Rb1: Rb1<tm1Tyj>/Rb1<tm1Tyj> PMID:16449662
- Mecom: Mecom<tm1Mmor>/Mecom<tm1Mmor> PMID:9256345
- Dusp9: Dusp9<tm1Skey>/Dusp9<+> PMID:16135819; Dusp9<tm1Skey>/Y PMID:16135819
- Frs2: Frs2<tm1.1Fwan>/Frs2<tm1.1Fwan> PMID:17868091
- Tenm4: Tenm4<l7Rn3-3R>/Tenm4<l7Rn3-3R> PMID:15489520; Tenm4<l7Rn3-5R>/Tenm4<l7Rn3-5R> PMID:15489520; Tenm4<l7Rn3-6R>/Tenm4<l7Rn3-6R> PMID:15489520
- Slc2a1: Slc2a1<tm1Dcdv>/Slc2a1<tm1Dcdv> PMID:16497725
- Stk11: Stk11<tm1.1Jish>/Stk11<tm1.1Jish> PMID:12060709; Stk11<tm1Tpm>/Stk11<tm1Tpm> PMID:11509733; Stk11<tm2.1Tpm>/Stk11<tm2.1Tpm> PMID:11509733
- Fech: Fech<tm1.1(FECH*)Emi>/Fech<tm1.1(FECH*)Emi> PMID:28093505
- 38dlp: 38dlp/38dlp PMID:15755804
- Tax1bp1: Tax1bp1<GT(RRJ464)Byg>/Tax1bp1<GT(RRJ464)Byg> PMID:17703191
- Slc39a4: Slc39a4<tm1Gka>/Slc39a4<tm1Gka> PMID:17483098
- Nfe2l1: Nfe2l1<tm1.1Mym>/Nfe2l1<tm1.1Mym> PMID:18826952
- Bcl9l: Bcl9l<tm1Taki>/Bcl9l<tm1Taki> PMID:22109522
- Wasf2: Wasf2<tm1Tta>/Wasf2<tm1Tta> PMID:12879075; Wasf2<tm1Fwa>/Wasf2<tm1Fwa> PMID:12853475
- Qki: Qki<tm1Imeg>/Qki<tm1Imeg> PMID:14706070; Qki<qk-k2>/Qki<qk-k2> PMID:11892011; Qki<qk-l1>/Qki<qk-l1> PMID:16470614
- l11Jus14: l11Jus14/l11Jus14 PMID:16466971
- l11Jus37: l11Jus37/l11Jus37 PMID:16466971
- Gata4: Gata4<tm1Sho>/Gata4<tm1Sho> PMID:11297508; Gata4<tm1.1Sho>/Gata4<tm1.1Sho> PMID:11297508; Gata4<tm1Grg>/Gata4<tm1Grg> PMID:22589735
- l11Jus9: l11Jus9/l11Jus9 PMID:16466971
- Clspn: Clspn<tm1.1Hmas>/Clspn<tm1.1Hmas> PMID:27401717; Clspn<tm1(KOMP)Vlcg>/Clspn<tm1(KOMP)Vlcg> PMID:36240068
- Gjc1: Gjc1<tm1.1Kni>/Gjc1<tm1.1Kni> PMID:10903175; Gjc1<tm1Kni>/Gjc1<tm1Kni> PMID:10903175; Gjc1<tm1.2(Gjd2)Kwi>/Gjc1<tm1.2(Gjd2)Kwi> PMID:20930146
- Arhgef7: Arhgef7<tm1Dprk>/Arhgef7<tm1Dprk> PMID:31402636
- Cripto: Cripto<tm1Mms>/Cripto<tm1Mms> PMID:9790191; Cripto<tm1.1Gmin>/Cripto<tm1.1Gmin> PMID:18268105
- Cdh5: Cdh5<tm1Hub>/Cdh5<tm1Hub> PMID:10207135; Cdh5<tm1.1Pec>/Cdh5<tm1.1Pec> PMID:10428027; Cdh5<tm1Pec>/Cdh5<tm1Pec> PMID:10428027; 2 more
- Pofut1: Pofut1<tm1Pst>/Pofut1<tm1Pst> PMID:16885355; Pofut1<tm1.1Ysa>/Pofut1<tm1.1Ysa> PMID:18547789
- Sox9: Sox9<tm2.1Crm>/Sox9<tm2.1Crm> PMID:15056615
- Ankrd11: Ankrd11<Yod>/Ankrd11<Yod> PMID:17986521
- T2: T2<Tg(H2K)1Art>/T2<Tg(H2K)1Art> PMID:7589801
- Arnt: Arnt<tm1Oha>/Arnt<tm1Oha> PMID:9398442
- Fktn: Fktn<tm1Ttd>/Fktn<tm1Ttd> PMID:15837576
- Dot1l: Dot1l<tm1.1Tche>/Dot1l<tm1.1Tche> PMID:18787701
- Has2: Has2<tm1Jam>/Has2<tm1Jam> PMID:10930438
- Arf4: Arf4<Gt(AY0614)Wtsi>/Arf4<Gt(AY0614)Wtsi> PMID:24586199
- Smad2: Smad2<tm1Rob>/Smad2<tm1Rob> PMID:9529255; Smad2<tm1Mwst>/Smad2<tm1.2Mwst> PMID:15452874; Smad2<m1Mag>/Smad2<tm1Rob> PMID:12432092
- Chmp5 (charged multivesicular body protein 5): Chmp5<tm1Gho>/Chmp5<tm1Gho> PMID:16567502
- Nkx2-5 (NK2 homeobox 5): Nkx2-5<tm1Siz>/Nkx2-5<tm1Siz> PMID:10021345; Nkx2-5<tm1Wehi>/Nkx2-5<tm1Wehi> PMID:7628699; Nkx2-5<tm2Siz>/Nkx2-5<tm2Siz> PMID:15085192; 3 more
- Gata1: Gata1<tm1Sho>/Y PMID:8901585; Gata1<tm1Mym>/Y PMID:9139715; Gata1<tm5(GATA3)Sho>/Y PMID:9576834
- Rev3l: Rev3l<tm1Rwd>/Rev3l<tm1Rwd> PMID:11050392; Rev3l<tm1Kaji>/Rev3l<tm1Kaji> PMID:11260255; Rev3l<tm1Msn>/Rev3l<tm1Msn> PMID:11050391; 1 more
- Rbm15: Rbm15<tm1.1Dgg>/Rbm15<tm1.1Dgg> PMID:17376872
- Mapk1: Mapk1<tm1Moga>/Mapk1<tm1Moga> PMID:14622137; Mapk1<tm2Moga>/Mapk1<tm2Moga> PMID:14622137; Mapk1<tm1.1Kuta>/Mapk1<tm1.1Kuta> PMID:17913910; 1 more
- Xiap: Xiap<tm1Vdr>/Xiap<tm1Vdr> PMID:22327219
- Dpm1 (dolichyl-phosphate mannosyltransferase subunit 1, catalytic): Dpm1<tm1b(KOMP)Wtsi>/Dpm1<tm1b(KOMP)Wtsi> PMID:29539633
- Hdac7: Hdac7<tm1Eno>/Hdac7<tm1Eno> PMID:16873063
- Wdr35: Wdr35<yeti>/Wdr35<yeti> PMID:21473986
- Lemd3: Lemd3<Gt(XST167)Byg>/Lemd3<Gt(XST167)Byg> PMID:16943282
- Med23: Med23<snouty>/Med23<snouty> PMID:21305688; Med23<tm1Berk>/Med23<tm1Berk> PMID:19417216
- Il11ra1 (interleukin 11 receptor subunit alpha 1): Il11ra1<tm1Gos>/Il11ra1<tm1Gos> PMID:9679067; Il11ra1<tm1Wehi>/Il11ra1<tm1Wehi> PMID:9500603
- Dlc1: Dlc1<tm1Lec>/Dlc1<tm1Lec> PMID:15710412
- Fgfr1: Fgfr1<tm1Led>/Fgfr1<tm1Led> PMID:8001823; Fgfr1<tm5.2Sor>/Fgfr1<tm5.2Sor> PMID:16421190
- Sox17: Sox17<tm1Ysk>/Sox17<tm1Ysk> PMID:11973269; Sox17<tm1Sjm>/Sox17<tm1Sjm> PMID:17655922
- Mre11a: Mre11a<tm1Dof>/Mre11a<tm1Dof> PMID:18854157
- Cimap3: Cimap3<tm1.1Heli>/Cimap3<+> PMID:20643351
- Ccnf: Ccnf<tm1.1Sje>/Ccnf<tm1.1Sje> PMID:14993286
- arco: arco/arco PMID:21305688
- Ppp1r35: Ppp1r35<tm1.1(KOMP)Vlcg>/Ppp1r35<tm1.1(KOMP)Vlcg> PMID:32628936
- Cd2bp2: Cd2bp2<tm1.2Tbh>/Cd2bp2<tm1.2Tbh> PMID:26082520
- Mbd4: Mbd4/Ift122<tm1Abc>/Mbd4/Ift122<tm1Abc> PMID:19000668
- Sumo2: Sumo2<tm1Weiy>/Sumo2<tm1Weiy> PMID:24891386
- Septin9: Septin9<tm1Emfu>/Septin9<tm1Emfu> PMID:21824004; Septin9<tm2.2Emfu>/Septin9<tm2.2Emfu> PMID:21824004; Septin9<tm1Emfu>/Septin9<tm2.2Emfu> PMID:21824004
- Tek: Tek<tm1Ber>/Tek<tm1Ber> PMID:15899871; Tek<tm1Dmt>/Tek<tm1Dmt> PMID:15899871; Tek<tm1Sato>/Tek<tm1Sato> PMID:7596437; 1 more
- Bcas3: Bcas3<tm1.1Msin>/Bcas3<tm1.1Msin> PMID:29618843
- Shc1: Shc1<tm1Paw>/Shc1<tm1Paw> PMID:10809671; Shc1<tm4Paw>/Shc1<tm4Paw> PMID:17626887; Shc1<tm8Paw>/Shc1<tm9.1Paw> PMID:17626887
- Cops6: Cops6<Gt(RRI087)Byg>/Cops6<Gt(RRI087)Byg> PMID:21317535
- Trip12: Trip12<tm1Jyan>/Trip12<tm1Jyan> PMID:22028794
- Axin1: Axin1<Fu-Tg1>/Axin1<Fu-Tg1> PMID:8536979; Axin1<Fu-ki>/Axin1<Fu-ki> PMID:18113441; Axin1<tm3Cos>/Axin1<tm3Cos> PMID:19204372
- Ufl1: Ufl1<tm1a(EUCOMM)Wtsi>/Ufl1<tm1a(EUCOMM)Wtsi> PMID:25952549
- Diaph3: Diaph3<tm1.1Sna>/Diaph3<tm1.1Sna> PMID:24239357; Diaph3<tm1.2Pji>/Diaph3<tm1.2Pji> PMID:26471482
- Casp8: Casp8<tm1Syon>/Casp8<tm1Syon> PMID:12404118
- Ehmt1: Ehmt1<tm1Yshk>/Ehmt1<tm1Yshk> PMID:15774718; Ehmt1<Tg(Tyr)2265COve>/Ehmt1<Tg(Tyr)2265COve>
- Tbx2: Tbx2<tm2.2Vmc>/Tbx2<tm2.2Vmc> PMID:20095052
- Tet1: Tet1<Gt(RRG140)Byg>/Tet1<Gt(RRG140)Byg> PMID:28504700
- l11Jus46: l11Jus46/l11Jus46 PMID:16466971
- Csk: Csk<tm1Sia>/Csk<tm1Sia> PMID:8513497; Csk<tm1Sor>/Csk<tm1Sor> PMID:7685657; Csk<tm2Sia>/Csk<tm2Sia> PMID:8513497
- Fgf13: Fgf13<tm1Jom>/Y PMID:26063919
- Inpp5k: Inpp5k<tm1Brd>/Inpp5k<tm1Brd> PMID:18573875
- Rbm24: Rbm24<tm1.1Xch>/Rbm24<tm1.1Xch> PMID:29358667
- Kif3b: Kif3b<tm1Noh>/Kif3b<tm1Noh> PMID:9865700
- Syna: Syna<tm1.1Ics>/Syna<tm1.1Ics> PMID:19564597
- Setd2 (SET domain containing 2): Setd2<tm1Zhch>/Setd2<tm1Zhch> PMID:20133625
- Epas1: Epas1<tm1Fong>/Epas1<tm1Fong> PMID:10880563
- Plod2: Plod2<em1Kaat>/Plod2<em1Kaat> PMID:30905411
- Casc3: Casc3<tm1(KOMP)Vlcg>/Casc3<tm1(KOMP)Vlcg> PMID:27780844
- Grk2: Grk2<tm1.1Gwd>/Grk2<tm1.1Gwd> PMID:17008600
- Hba: Rhbdf1/Hba<tm2Ajhs>/Rhbdf1/Hba<tm2Ajhs> PMID:17218265
- Pparg: Pparg<tm1Rev>/Pparg<tm1Rev> PMID:10549290; Pparg<tm1.1Mtz>/Pparg<tm1.1Mtz> PMID:15070754; Pparg<tm1Tka>/Pparg<tm1Tka> PMID:10549291
- Klf2: Klf2<tm1Ling>/Klf2<tm1Ling> PMID:9859212; Klf2<tm1Jml>/Klf2<tm1Jml> PMID:9367982
- Epb41l5: Epb41l5<Gt(XC282)Byg>/Epb41l5<lulu> PMID:17507402
- Lias: Lias<nehe>/Lias<nehe> PMID:15755804; Lias<nehe>/Lias<nehe> PMID:20450902
- Pkn2: Pkn2<tm1a(KOMP)Wtsi>/Pkn2<tm1a(KOMP)Wtsi> PMID:26774483
- Nipbl: Nipbl<tm1.2Hpt>/Nipbl<tm1.2Hpt> PMID:24700590
- Ilk: Ilk<tm10.1Ref>/Ilk<tm10.1Ref> PMID:23658024
- Tnrc6a: Tnrc6a<Gt(IST12137A2)Tigm>/Tnrc6a<Gt(IST12137A2)Tigm> PMID:28811219
- Ccdc134: Ccdc134<tm1.2Jhua>/Ccdc134<tm1.2Jhua> PMID:29115376
- Pkp2: Pkp2<tm1Wbm>/Pkp2<tm1Wbm> PMID:15479741
- Arap3: Arap3<tm1.2Sve>/Arap3<tm1.2Sve> PMID:20978237; Arap3<tm2.1Sve>/Arap3<tm2.1Sve> PMID:20978237
- Rps24 (ribosomal protein S24): Rps24<tm1Itl>/Rps24<tm1Itl> PMID:26722357
- Tnnt2: Tnnt2<tm1Feah>/Tnnt2<tm1Feah> PMID:18612386; Tnnt2<tm1Mmto>/Tnnt2<tm1Mmto> PMID:18671960
- Vegfa: Vegfa<tm1Gne>/Vegfa<+> PMID:8602242
- Cabin1: Cabin1<tm1Che>/Cabin1<tm1Che> PMID:11714752
- Rrn3: Rrn3<tm1.2Igt>/Rrn3<tm1.2Igt> PMID:15989966
- Fn1: Fn1<tm1Hyn>/Fn1<tm1Hyn> PMID:8306876; Fn1<tm2Hyn>/Fn1<tm2Hyn> PMID:8906418; Fn1<tm3Hyn>/Fn1<tm3Hyn> PMID:8906418; 1 more
- Myl7: Myl7<tm1(cre)Krc>/Myl7<tm1(cre)Krc> PMID:14573518
- Ddx11: Ddx11<cetus>/Ddx11<cetus> PMID:15755804; Ddx11<tm1Jiml>/Ddx11<tm1Jiml> PMID:17611414; Ddx11<cetus>/Ddx11<cetus> PMID:22678773
- Gata2: Gata2<tm1Sho>/Gata2<tm1Sho> PMID:8078582; Gata2<tm1Mym>/Gata2<tm1Mym> PMID:12689939
